Organism: Homo sapiens
Source: Enrichr library Jensen COMPARTMENTS
Set type: proteins located in a subcellular compartment
Resource: http://compartments.jensenlab.org/

Genes (10):
- DDX20 (DEAD-box helicase 20)
- GEMIN2 (gem nuclear organelle associated protein 2)
- GEMIN4 (gem nuclear organelle associated protein 4)
- GEMIN5 (gem nuclear organelle associated protein 5)
- GEMIN6 (gem nuclear organelle associated protein 6)
- GEMIN7 (gem nuclear organelle associated protein 7)
- GEMIN8 (gem nuclear organelle associated protein 8)
- SMN1 (survival of motor neuron 1, telomeric)
- STRAP (serine/threonine kinase receptor associated protein)
- ZPR1 (ZPR1 zinc finger)

Set: SMN complex
